Organism: Homo sapiens
Source: Probes & Drugs

Targets (6):
- F9 (coagulation factor IX): biochemical pActivity 5.72
- F10 (coagulation factor X): biochemical pActivity 10.89
- PRSS2 (serine protease 2): biochemical pActivity 7.8
- PRSS3 (serine protease 3): biochemical pActivity 7.8
- F2 (coagulation factor II, thrombin): biochemical pActivity 6.52
- PRSS1 (serine protease 1): biochemical pActivity 7.8

Compound: SN429
